PD135393
Homo sapiens, Probes & Drugs

Targets (9):
- LCK (LCK proto-oncogene, Src family tyrosine kinase): covalent; biochemical pActivity 6.38
- BTK (Bruton tyrosine kinase): covalent; biochemical pActivity 9.01; cellular pActivity 8.34
- TXK (TXK tyrosine kinase): biochemical pActivity 7.82
- TEC (tec protein tyrosine kinase): biochemical pActivity 8.64
- BMX (BMX non-receptor tyrosine kinase): covalent; biochemical pActivity 8.28
- ITK (IL2 inducible T cell kinase): covalent; biochemical pActivity 7.64
- JAK3 (Janus kinase 3): covalent; biochemical pActivity 7.39
- ERBB4 (erb-b2 receptor tyrosine kinase 4): covalent; biochemical pActivity 6.82
- JAK2 (Janus kinase 2): covalent; biochemical pActivity 5.48
